# lens fiber cell morphogenesis

Organism: Bos taurus
Source: Gene Ontology annotations
Aspect: biological process
Evidence codes: IEA electronic annotation; ISS sequence or structural similarity

The process in which the structures of a lens fiber cell are generated and organized. This process occurs while the initially relatively unspecialized cell is acquiring the specialized features of a lens fiber cell. A lens fiber cell is any of the elongated, tightly packed cells that make up the bulk of the mature lens in a camera-type eye.

Genes annotated directly (3):
- PROX2 (prospero homeobox 2): involved in, IEA
- PROX1 (prospero homeobox 1): involved in, IEA
- ATF4 (activating transcription factor 4): involved in, ISS

Identifier: GO:0070309
Synonyms: lens fiber cell morphogenesis during differentiation; lens fibre cell morphogenesis
Parent terms: is a cell morphogenesis; part of lens morphogenesis in camera-type eye; part of lens fiber cell development
